Organism: Homo sapiens
Source: Harmonizome dataset GeneRIF Biological Term Annotations
Set type: biological term
Association: gene-biological term associations from literature-supported statements describing functions of genes
Measurement: association by literature curation

Genes (16):
- LRRK2 (leucine rich repeat kinase 2)
- POLR1C (RNA polymerase I and III subunit C)
- PDGFRB (platelet derived growth factor receptor beta)
- MARVELD2 (MARVEL domain containing 2)
- ENG (endoglin)
- PGF (placental growth factor)
- ILDR1 (immunoglobulin like domain containing receptor 1)
- STAT5A (signal transducer and activator of transcription 5A)
- KIT (KIT proto-oncogene, receptor tyrosine kinase)
- VEGFA (vascular endothelial growth factor A)
- POLR1D (RNA polymerase I and III subunit D)
- CAV1 (caveolin 1)
- CDH5 (cadherin 5)
- TCOF1 (treacle ribosome biogenesis factor 1)
- FLT1 (fms related receptor tyrosine kinase 1)
- LRP1 (LDL receptor related protein 1)

Set: tcs
